Gene list: PMC4521272 F1
Species: Homo sapiens
Database: Enrichr library PFOCR Pathways 2023
Study: PMC4521272
Set type: genes read from a pathway figure of a published paper
Resource: https://pfocr.wikipathways.org/

Genes (19):
- IFNA1 (interferon alpha 1)
- IFNA11
- IFNA12
- IFNA13 (interferon alpha 13)
- IFNA14 (interferon alpha 14)
- IFNA15
- IFNA16 (interferon alpha 16)
- IFNA2 (interferon alpha 2)
- IFNA4 (interferon alpha 4)
- IFNA5 (interferon alpha 5)
- IFNA6 (interferon alpha 6)
- IFNA7 (interferon alpha 7)
- IFNA9
- IFNAB
- IFNAR1 (interferon alpha and beta receptor subunit 1)
- IRF3 (interferon regulatory factor 3)
- IRF7 (interferon regulatory factor 7)
- TLR3 (toll like receptor 3)
- TLR7 (toll like receptor 7)
